Joubert syndrome 13
Mus musculus, Alliance of Genome Resources disease annotations

A Joubert syndrome that has material basis in homozygous or compound heterozygous mutation in the TCTN1 gene on chromosome 12q24.

Identifier: DOID:0110982
Synonyms: JBTS13
Parent terms: is a Joubert syndrome
Evidence codes: IEA electronic annotation

Associated genes (1):
- Tctn1 (tectonic family member 1): implicated via orthology, IEA based on TCTN1 (Hsa)
